Gene list: primary sex determination, germ-line (GO:0007542)
Species: Caenorhabditis elegans
Database: WormEnrichr library GO Biological Process AutoRIF
Set type: genes linked to the term through PubMed papers that mention both

Genes (9):
- fog-2 (F-box domain-containing protein)
- fog-1 (RRM domain-containing protein)
- puf-8 (PUM-HD domain-containing protein)
- tra-2 (Sex-determining transformer protein 2)
- xol-1 (XO lethal protein 1)
- spe-44 (Transcription regulator spe-44)
- fbf-1 (Fem-3 mRNA-binding factor 1)
- fem-3 (Sex-determination protein fem-3)
- mel-46 (ATP-dependent RNA helicase;Helicase C-terminal domain-containing protein)
